Organism: Drosophila melanogaster
Source: Gene Ontology annotations
Aspect: biological process
Evidence codes: IMP mutant phenotype

Genes annotated directly (2):
- asun (asunder): involved in, IMP PMID:24333177
- jvl (javelin-like): involved in, IMP PMID:21989913

GO term: posterior mRNA localization involved in anterior/posterior axis specification
Any process in which a mRNA is transported to and maintained in the oocyte and/or syncytial embryo contributing to the specification of the anterior/posterior axis.
Identifier: GO:0060814
Synonyms: posterior mRNA localisation involved in anterior/posterior axis specification
Parent terms: is a intracellular mRNA localization involved in anterior/posterior axis specification
